# fatty acid amide hydrolase activity

Organism: Mus musculus
Source: Gene Ontology annotations
Aspect: molecular function
Evidence codes: IBA biological aspect of ancestor; IEA electronic annotation; ISO sequence orthology; ISS sequence or structural similarity

Catalysis of the hydrolysis of a fatty acid amide to yield a fatty acid.

Genes annotated directly (3):
- Faah (fatty acid amide hydrolase): enables, IEA; ISS; IBA; ISO
- Naaa (N-acylethanolamine acid amidase): enables, IEA; ISS; ISO
- Asah1 (N-acylsphingosine amidohydrolase 1): enables, IEA

Identifier: GO:0017064
Parent terms: is a hydrolase activity, acting on carbon-nitrogen (but not peptide) bonds, in linear amides
